Relations of Homo sapiens UPK3A in curated interaction databases, through Pathway Commons

UPK3A interacts with SGTA (IntAct/BioGRID) [PMID 25416956]; SGTB (IntAct/BioGRID) [PMID 32296183]; UPK1B (BioGRID/HPRD) [PMID 12475947].